Transcription factor: PBX1 (PBX homeobox 1)
Species: Homo sapiens
Database: ChEA3 tissue library, fibroblast
Content: genes co-expressed with the factor in samples of this tissue

Co-expressed genes (300):
ZNF219, CELP, DYNLL1P7, RGS22, RP11-648O15.1, RP11-367G18.2, RPL21P66, IRAK1BP1, SPATS2, PTGR2, TCEAL3, BTBD10P1, RP11-23E10.4, USP48, ARHGEF15, HACE1, CTD-3214H19.12, RPL21P67, PPEF1, RP11-203F10.6, FAM153CP, GRIK4, IZUMO1, IPO7P2, IZUMO2,
CTC-539A10.7, HVCN1, FADS6, RPS15AP11, CTD-2550O8.5, TMCC1, AGBL1, AC073065.3, RPL21P126, SLC4A8, ANKRD11, SREK1IP1, RNF157, GLB1L3, ZSCAN18, EIF2AK2, C12orf43, GPR160, FOXN3, RPL21P42, CFHR1, SYK, SBF2, CTC-425K20.1, FUT9,
GAS7, THAP3, INSYN1, NUFIP1P1, CCDC180, CFAP184, RCL1, RWDD4P1, ACBD7, KCNJ16, USP9YP3, RFX4, ATF4P3, NBEA, GIGYF2, SCIMP, ZNF350, FHIT, NACC2, FUBP3, KDM5B, CTD-2090I13.3, FZD3, C5AR2, LYRM2,
OLAH, UBR5, REV3L, SDK2, ZNF532, RIPOR2, ZNF616, KMT2A, ADA2, NPY6RP, FOXO3, TIMM23B, RP11-390M11.1, GNAI3, CCDC144CP, SEPTIN3, FAT3, PTPN13, DCLK1, DAND5, TBCEL, KIAA0513, ZNF490, ADGRL1, KIF1A,
RP3-403A15.5, UTRN, SCAMP5, ZNF609, RP11-492M23.2, DICER1, KIF5C, ELAVL2, AC013399.3, LRRD1, FMC1, DZIP3, BLTP1, ROBO1, SELENBP1, LRWD1, PIK3R1, ARID1B, GPR82, TCF4, CACHD1, NCOA1, LRRC8B, MGA, RALGAPA1,
PREX2, CNTN1, ZNF8, ZNF814, USP28, KCNE3, VDR, NELL2, TTBK1, LARGE1, ANK2, GTPBP1, HERC1, SAMD10, CRY2, ADCY1, NAP1L2, PCSK1N, CIITA, PDE7B, PRKAA2, PCDHAC1, ARFGEF1, WDFY3, SYNE1,
LRBA, C1orf21, CASP10, SH3BP2, TCF20, ARHGAP26, AC004953.1, KCTD1, KIDINS220, CLASP1, ZKSCAN1, PHF3, DAPK2, PLEKHA5, CA11, PI4KAP1, TSSC2, PAFAH1B3, BRINP1, KBTBD11, IPO5P1, BIRC6, RRAGD, FBXO27, P2RX3,
MYT1L, ZNF264, RUFY3, TMEM132B, RGPD5, ATP8A1, BMF, VHL, NSD1, FAM131B, FREM2, EIF4EBP2, ZFYVE26, PRSS12, DOCK3, ZNF684, NSUN5P1, EVL, TCEAL2, GNLY, CEP85L, ASTN1, TUBB2BP1, CSRNP3, NMUR1,
PAEP, MMP24OS, ZDHHC24, RPL15P3, KMT2C, XPR1, ZDHHC14, NPAP1, FGFR1, HOXA10, GPRIN3, LMTK3, FAT4, ADAM22, ZNF620, ELOVL7, MAP3K9, DNASE1L3, RPL21P131, CDKN1C, SAV1, RAPGEF2, MAPT, AC005281.1, APC,
SCAF8, ALMS1, TNRC6A, ZC3H6, GTF2IP7, NRXN1, CCDC198, PPM1L, DNAJC16, IGF1, ZBTB37, SPG11, CRIPTO3, SMARCA2, TSHZ2, DHRS3, GRM5, GRK3, CLASP2, KIF1B, ASZ1, SRGAP3, TMTC2, PPP2R2B, RMND5A,
RAPGEF4, PKD1P6, THRA, EIF4B, HR, GOLGA2P7, REPS1, SCARF1, NCAM2, FOXK1, IL17RD, PLEKHD1, TASOR, TNKS, ITM2A, ASH1L, CCDC152, RPL32P3, POGZ, FRAS1, RIMBP2, ZNF608, SLC30A3, R3HDM2P1, LMTK2,
TRMT10B, TSHZ1, RNF222, LRP1B, MRPS31P5, CLIC4P1, MGAT4C, SF3B1, GIGYF1, VPS13D, MPDZ, PLA2R1, CELF1, PUM1, ADGRB3, CHD8, ADGRB2, TMOD2, DUSP26, NRXN2, SMARCC2, MTND4P30, RGMA, MBTD1, CDS1
